Gene set: GOBP_REGULATION_OF_EPINEPHRINE_SECRETION
Species: Homo sapiens
Database: MSigDB 2026.2.Hs, GO biological process
Description: regulation of epinephrine secretion
Exact source: GO:0014060

Members (5):
- ADRA2A (adrenoceptor alpha 2A)
- ADRA2B (adrenoceptor alpha 2B)
- ADRA2C (adrenoceptor alpha 2C)
- CARTPT (CART prepropeptide)
- GABBR1 (gamma-aminobutyric acid type B receptor subunit 1)
